Organism: Homo sapiens
Source: miEAA, NPInter mature

microRNAs (20):
hsa-miR-302b-3p, hsa-miR-520f-3p, hsa-miR-520c-3p, hsa-miR-20b-3p, hsa-miR-372-3p, hsa-miR-526b-3p, hsa-miR-302d-3p, hsa-miR-520d-5p, hsa-miR-519d-3p, hsa-miR-299-3p, hsa-miR-520b-3p, hsa-miR-302e, hsa-miR-106a-3p, hsa-miR-93-3p, hsa-miR-520e-3p, hsa-miR-520a-5p, hsa-miR-302a-3p, hsa-miR-106b-3p, hsa-miR-1224-3p, hsa-miR-373-3p

microRNA set: RP11-399O19.8
